GO term: metanephric S-shaped body morphogenesis
Species: Bos taurus
Database: Gene Ontology annotations
Description: The process in which the metanephric S-shaped body is generated and organized. The metanephric S-shaped body is the successor of the metanephric comma-shaped body that contributes to the morphogenesis of a nephron in the metanephros.
Identifier: GO:0072284
Parent terms: is a S-shaped body morphogenesis; part of metanephric nephron morphogenesis
Aspect: biological process
Evidence codes: IEA electronic annotation

Genes annotated directly (1):
- WT1 (WT1 transcription factor): involved in, IEA
